Organism: Caenorhabditis elegans
Source: Alliance of Genome Resources disease annotations
Evidence codes: IEA electronic annotation

Associated genes (1):
- ser-1 (G-protein coupled receptors family 1 profile domain-containing protein): implicated via orthology, IEA based on HTR2A (Hsa)

Disease: bruxism
A sleep disorder that involves involuntarily grinding or clenching of the teeth while sleeping.
Identifier: DOID:2846
Synonyms: bruxism - teeth grinding; teeth grinding; teeth grinding disorder; teeth grinding disorders
Parent terms: is a tooth disease; is a sleep disorder
